# negative regulation of striated muscle contraction

Organism: Homo sapiens
Source: miEAA, miRPathDB GO Biological process mature

microRNAs (1):
hsa-miR-127-3p
